negative regulation of glucocorticoid secretion
Macaca mulatta, Gene Ontology annotations

Any process that stops, prevents or reduces the frequency, rate or extent of glucocorticoid secretion.

Identifier: GO:2000850
Parent terms: is a negative regulation of corticosteroid hormone secretion; is a regulation of glucocorticoid secretion
Regulates: negatively regulates glucocorticoid secretion
Aspect: biological process
Evidence codes: IEA electronic annotation

Genes annotated directly (2):
- CRY1 (cryptochrome circadian regulator 1): involved in, IEA
- CRY2 (cryptochrome circadian regulator 2): involved in, IEA
